# IRON DEXTRAN

Organism: Homo sapiens
Source: DSigDB
Evidence: text mining of abstracts

Genes named with it (5):
- TRAPPC9 (trafficking protein particle complex subunit 9): PMID 19887827, 19883642, 21715234, 22546921, 24628561, 20839993
- IL6 (interleukin 6): PMID 21705499, 21229380, 20554970, 20488820, 23399663, 23723143
- HBB (hemoglobin subunit beta): PMID 23476772, 23832487, 21715234, 23573422, 24069536, 21176208
- F3 (coagulation factor III, tissue factor): PMID 21715234, 25038614, 21296714, 24078642, 23828252, 20648931
- HAMP (hepcidin antimicrobial peptide): PMID 21570398, 20805566, 22546921, 20648931, 22847740, 23399663
